Organism: Homo sapiens
Source: Enrichr library ARCHS4 Tissues
Set type: genes most highly and specifically expressed in a cell line or tissue across uniformly processed public RNA-seq samples
Resource: http://amp.pharm.mssm.edu/archs4

Genes (2315):
UCN, RIN1, VN1R84P, CYP2T1P, LRP1, PHB1P9, SUSD5, CYP2T3P, PARVA, CHST14, CDH20, RPSAP51, CYP4X1, ZNF446, DPRXP1, DUSP14, CLMP, TEK, GOLGA2P9, ROBO4, ITPKC, SPX, H3C14, PALM2AKAP2, PTX4,
EN1, HRCT1, CORO6, RGS9BP, FKBP9, COL21A1, PCDHGB1, CBY3, PKD1P5, TMEM47, STX19, ITGB5, PLAT, MGAT4B, PYGO1, PGM1, LRIG3, RPL23AP92, GDF1, SPATA22, TPBGL, TCF21, B4GAT1, VEGFD, TGFBI,
ZIM2, CCDC71L, KRT7, ZMAT4, SMG1P6, KLF7P1, GDF5, KRT12, FAM171A1, FAM180A, OSCP1, TIGD2, HOMER3, LRRC45, METRN, MICALL2, B3GAT3P1, CA9, GLT8D2, PTDSS2, PTGS1, GJA9, TAS2R20, EBF1, VWA1,
PLK2, HSPG2, LMOD1, APCDD1L, ALDH1A2, PCYT2, SCARA5, SLC1A5, TBX22, NYNRIN, FOXF1, F2RL2, H4C16, TMED11P, OR2S1P, UPK2, LURAP1L, B3GALT6, CMKLR2, SMTNL2, RHOD, CFD, IGKV3D-7, DUX4L26, SAC3D1,
NYAP1, H2BC13, EIF4BP4, MTATP6P15, FZD6, EIF3KP1, NECTIN2, KRABD3, CDON, KLHL17, SPRY1, CHCHD2P11, PXDC1, SESN2, LRP11, LLGL1, IRF2BP1, LGR6, KHSRPP1, ETV2, MLLT10P1, PIK3R2, TP53I11, ITLN1, LYPD6,
CRLF1, EHD2, ALPK2, ATOH8, ABHD14A-ACY1, H2AC14, PAPSS2, NEURL1B, RFNG, SHISA3, ARHGAP23, HAND2, TIMP4, PDPN, H2AC8, HCN2, CXCL6, EDNRA, DZIP1L, FAM106DP, MTCL1, MMP19, KDELR3, MDFI, PPP1R14BP2,
C9, PLCXD3, TSHZ3, CKM, RGS20, OR2A42, RPS20P33, ENPP7P14, SMOC2, HSPA12B, ZDHHC20P4, SLC2A10, PRKG1, SPRY4, HTR7, DIRC1, ESPNL, RBMXP4, OLFML3, POMC, CCDC85A, ANKRD1, BMPR1AP1, FSTL3, TMEM229A,
RAB32, NAB2, TMEM187, UBE2CP1, CDC42EP4, BMP6, SSBP4, RPS6KA4, HSPB2, TNFRSF21, KIAA1217, GPSM1, ZP1, LRP5, ANGPTL2, COL6A6, TWIST2, EMILIN3, BARX1, PRDX3P2, METTL21C, GPX7, DPEP1, H2BC7, TGFB1I1,
NPY4R, DPP4, FOXC2, CLCN4, BNIP3P42, OR7E13P, PLXNB3, METTL27, SDK1, H1-1, SNX32, CYGB, CTIF, COL3A1, ZBTB12, FAM86B2, SH3BP4, SLCO2A1, MMP11, SUSD2, ACTA2, RPL21P23, ADARB1, MTHFD2P7, OR2D2,
CCDC89, RHBDF1, MEIS3P1, PDE1C, ADRA2C, H4C14, DNM1P47, AADAC, GNA14, MYH15, PKMP3, OR3A3, KRT8P38, PRG4, GRIN3B, CPTP, TMCO5B, HSPE1P26, RPS18P1, EDN1, LHFPL6, RTEL1-TNFRSF6B, ST3GAL4, PEX10, EPS8,
IER5L, THAP8, PHYHIP, ASB5, C1S, PTPRU, PROS1, PLPP3, CDH11, ELOBP2, IDUA, DKK3, COL5A3, CLDN11, H3C8, PTCH2, FAM20A, PYCR1, SLC26A5, H2AC4, USP17L7, HTR2B, B4GALNT4, CTBP2P8, BTBD2,
MZT1P1, BMS1P22, BOC, PBX2P1, CDH24, PTGDS, FAT4, ANXA8, ITPR3, CRYBG3, ADAMTS2, IGDCC4, FSBP, RSPO1, MEIS3P2, ADAMTSL1, HOXD8, TRPA1, PPIAP32, TNS1, SSPN, SPAG4, CHST3, HMGB3P21, ITGBL1,
CCL27, GPC3, TRPC4, YAP1P1, IGFBP4, SBNO2, BMP4, SLC7A4, PTPRH, SELENBP1, NPR1, HSF2BP, CTU1, MYL11, GPR78, CCN4, TAF9P3, SGCD, AHRR, GPR21, CAND2, SP8, ACVRL1, RBMS3, UBE2Q2P16,
KCNS2, RAPSN, XG, SLC6A21P, CNTNAP1, TMEM59L, LTBP1, OR10V2P, RARA, CDR2L, FGD1, PRH2, C1QTNF1, NID2, OLFML1, LPAR1, NPR2, NCR3LG1, CERS1, ANKRD33B, PHLDA3, ASAP2, SERPINA3, FRMPD4, TAF9BP2,
ADAMTS3, IFNWP19, NPR3, MYH13, MESP2, UBE2CP3, FBXL8, LCNL1, TNNC2, ZCCHC24, AGTR1, TPST1, GNG12, TSNAX-DISC1, GOLGA2P3Y, FAM9A, CEBPD, ATP6V1G3, RAPH1, NFIX, NSMF, CDKL4, YAP1, ZFPM2, SHLD2P3,
GATA5, PLCG2, DPYSL4, HOXB3, ZMYND12, CD109, PLCD3, SUGT1P1, TMEM37, LRRN4CL, FOXO3B, LAMB2, KCTD17, TSPY5P, URAHP, RPS20P20, GCAT, ZNHIT2, C1RL, SMARCD2, ADAMTS6, PITX3, SBSN, FOXD2, BNC1,
IMPDH1P6, SLC16A3, SH3D19, CMTM1, KRT18, GSTT2, NFATC4, H3C15, HMGB3P22, SNX18, BEND3P3, H2AB2, VAT1, MYL1, MGARP, PTPRQ, FSCN2, MTRNR2L13, KANK2, SVEP1, SHC3, FBN1, CCDC80, H2AC19, PLD2,
LMNA, HHIPL1, NCKIPSD, APOE, CCT7P2, SNAI3, SERPINB12, FZD4, PCDH7, SHISA4, IQUB, MSL3B, LRFN5, GNRHR, PTPN21, TSSK1B, FN1, GJD3, TMEFF2, RPL13P4, ACOX2, SLC7A2, INHBE, RELL1, G6PD,
PROB1, SMIM43, CCDC87, RPS15AP27, JOSD2, PHB1P5, CILP2, EPHB3, ALDH1A3, POU5F1P5, CCDC8, CLEC14A, RPL4P6, PCDHGC3, ATP10A, MTRNR2L1, RCN3, GPR17, PKNOX2, USP53, PCDHGB2, SERBP1P6, CNTFR, TNFRSF6B, NRK,
ALX4, HSPB8, HS3ST6, SLC7A5, TMEM72, ZNF837, TSKS, IL36R, ACKR1, UNC5B, BNIP3P4, ZNF768, CSDC2, EFEMP2, ZBTB22, FBXL7, KRT8P14, ELOA3P, RAB23, PRSS54, NPM3, CYP2U1, CLEC3B, ARL4D, PPM1J,
TAS2R14, C1GALT1P2, MME, ST6GALNAC5, TEX22, KRT8P13, AMELX, NKD2, LCN1, KCNG1, OR7E162P, QSOX1, RPS21P4, TNRC18P1, SCN5A, TMEM117, HOXB4, MROH2B, RPL29P19, RAB7B, NT5C1B, SPA17P1, FAM90A2P, BTBD8, KITLG,
MSLN, ANTXR1, ENDOD1, CDK15, LTBP2, MYH2, ELOVL4, TSSK6, LRRC17, HOXC12, PITX2, OXCT2P1, ANPEP, GLIS3, CEBPB, ENTPD8, ZNF214, CAV1, MYOF, PALM, IL6ST, DPPA2P1, ALKAL2, ADGRG6, BBS12,
EIF2S2P5, PLEKHG4, LTC4S, ADM2, ZNF205, TMPPE, NKX2-3, FLRT2, EBF3, CCDC85B, SLC52A2, NOTCH3, TMTC1, RPS26P4, DLC1, CATSPERQ, HMGN1P2, CHORDC2P, FAM217A, CPA4, ASAP3, H2BC9, PRKD1, OR52P2P, FAM86HP,
KRT8P10, PTGER1, DYNLT4, RNF148, EPHA2, WDR24, FBLN2, MCCD1P2, PATE3, SNAI2, PAICSP1, SDHCP3, FMOD, GASK1A, HIGD1C, EMP1, FADS2, RPP25, FKBP7, TST, RARRES2P4, GTF2IP5, JAG1, CLCNKB, LRRC24,
GPHA2, HOXB2, EXOC3L1, DDR2, KCNT2, OR6L1P, COL9A3, RPS29P22, H2AC13, CSPG4, KRT18P1, CLEC11A, EGFR, AMMECR1, HTR1DP1, MYO5BP1, FERMT1, SSX13P, FAM43A, ZNF560, HOXC8, OR7E102P, MFAP4, ADH1C, TRABD2B,
DGAT2L6, MTND5P16, MMP28, TSSK5P, SMIM10L2B, H2AC25, TRIP6, RARRES1, NEBL, PKDCC, HTRA3, RASSF8, KLF17P2, OXCT2, H3C7, MAMSTR, GGT5, CIMAP1A, CACNA1H, P3H3, FMO6P, RAMP2, OR7E2P, SERPINE1, FBXO17,
BNIP3P22, OR2A4, TNS2, OTUB2, TACR1, PLCB3, RPS20P31, SNPH, PCDHAC2, LYNX1, MBLAC1, DOK5, FAM20C, ZBTB47, THBS3, IRS2, FNDC10, SOCS5, MTRNR2L8, CTRB1, USP17L2, MTND6P32, ARHGAP10, RPL23AP50, MTATP6P16,
HSD3BP4, PRPH2, KCNK2, ZNF300P1, NXPH4, PRR15, SLC9A3, FAM162B, PDGFRB, RPL6P12, ECM2, MATN3, OFD1P17, C11orf16, ANO4, POMGNT2, PTCHD3P2, AADACP1, KCNIP3, PRDM11, RPL9P29, PEX6, NDN, CAVIN1, HS3ST4,
PCDHGA9, AVEN, PPIC, TMEM61, GXYLT2, PPP1R26, ZNF436, MEDAG, MAPK11, POU1F1, SECTM1, GLI2, ATP6V1G1P6, ADAMTS18, PDF, SACK1A, SACK1H, NRSN1, LGALS1, HPD, USP17L1, AFAP1L1, HMGN1P36, EPAS1, GALNT15,
OR6M1, AK4P1, RPL17P25, HTR7P1, IFNK, MTCYBP14, EPHA5, H2AC12, COL7A1, GDF6, ACTG1P3, KRT8P9, BRI3P1, UTS2R, ADAMTS7P3, CLCF1, FLNC, ABLIM3, PODN, CEP295NL, IL1R1, FSCN1, RAD51AP1P1, RHOQP1, SNED1,
SUMO2P17, MRGPRF, PLOD1, GPR153, BMS1P16, AADACL4, CYS1, VASN, RPL38P3, HS3ST3A1, ITIH3, FAM90A11, STEAP1, CITED2, FFAR3, SLC4A3, CDC42BPB, TAS2R13, SPSB1, MN1, TAX1BP3, FOXF2, KBTBD13, ADAM33, ZNF423,
PCDHGB5, IL6, ENTPD7, ASS1, CCNP, NR2F2, PLXND1, FGF2, COL4A6, CIDEC, PTH1R, MLNR, ZFHX4, LUM, DCN, CYP26B1, RASL10B, KLF2, ATE1OSP, EFEMP1, NKX3-2, DIRAS1, PPFIA4, TMEM100, CYP2F2P,
ANGPTL7, PSMA2P2, AMIGO3, DRP2, SLC4A2, H1-4, PDSS1P1, MELTF, CCNB2P1, H2BC11, MPG, FAM43B, FZD9, ARHGAP23P1, EVC, NDUFAF4P3, CATSPERT, GLIS2, ART4, SRPX, LAMA4, WFS1, GJA1, CSNK1A1P1, SLC16A8,
MATN4, HSPB7, NPM1P17, KRT18P60, ADAMTS9, APOA1, TMEM119, GGTLC4P, EBF2, SMAD6, TCAF1P1, EMILIN1, IL18R1, PTP4A1P6, SERBP1P5, TTLL11, PGBP, TMEM115, PHLDB2, PAICSP2, PPARG, SPESP1, STC2, ROR1, ITPKA,
DSEL, AIG1P1, CYP1B1, LOC102724560, DPRXP5, TPRA1, BCL2L2-PABPN1, CXXC1P1, CHST1, HOXA3, REC114, FEZF2, TNFAIP6, SHOX2, ARHGEF17, RTL1, SNRPCP9, LINC00431, EPHB6, CTSK, CREB3L1, AK3P5, MAGED4B, SPATA20, IL33,
MEX3D, H2AC15, ZNF777, CLTCL1, NHERF2, DDI1, SASH1, FZD2, KBTBD11-OT1, SCARF2, RPS14P4, ZNF503, THBS2, FKBP10, HCG9P5, CDKN2A, G0S2, PHETA2, ZNF805, TGM1, CTF2P, CHRM4, TREX2, TRPS1, GATA4,
IGSF3, TMEM95, HS6ST1, HGH1, PNMA8B, LARP6, TWIST1, OSR2, ARHGEF5, COPZ2, GSTA9P, FAM163B, HMGN2P15, CPXM1, FOXB2, ZNF444P1, PCDHGA11, IL11RA, MAOA, H3C3, ZP3RP, TRIM32, RHOB, STXBP6, FDPSP3,
COL5A1, TBC1D3E, CRISPLD2, ISLR, CYCSP24, TRL-AAG2-3, CIMIP2B, DEFB122, TEAD1, FLRT3, LGALS14, ARSJ, NUDT4P2, GALP, PARS2, GPR135, RPS3AP23, ATP6V1G1P4, AK8, SMO, MYL6BP1, SLC45A1, STARD13, PLPP1, CALHM3,
PCOLCE, FCRLB, ULBP2, EVA1C, CORO2B, GPX8, TMEM196, KRT19, GPR79P, BFSP1, BMP1, PHGDH, KIRREL1, ENPP7P4, BMPER, ACTN2, SNX21, MAP3K6, THSD4, VEGFC, TUBB6, STUM, B3GALT2, TMEM88, H3C1,
CCIN, PSAT1, MID2, GAS2L2, ZBTB45, SNX25, TPRN, OR2C1, P4HA3, ZNF705G, PLAC9, SHB, BLID, PAPPA2, NXPH3, COX6CP16, PLSCR4, SEMA3F, TMEM158, PGLYRP3, UBE2FP1, KIAA1755, PWWP3B, GLIS1, TRPM5,
PPP1R3F, FKBP4P1, TNFRSF12A, ABCC6P2, ABCA1, TMEM132C, SPMIP10, IFNA1, IGSF5, ORAI3, KCNA4, MIB2, H1-5, GOLGA6L17P, PI15, IGFBP7, ITM2BP1, HTRA1, LAMA5, ZNF37CP, TGFBR3, CFAP144P2, EVA1A, MINAR1, CYTH3,
FDXR, IGSF10, MRPL53P1, JCAD, RRAS, HMGN1P8, DACT2, FOXC1, TAGLN, PCDHGB4, PRR7, F8A3, LBX2, CCDC190, PKP3, CRB2, SULF1, GASK1B, FNDC4, MYH1, SLC15A5, GPR20, H3C10, ROM1, SYNC,
ACOT1, COLGALT2, SLC34A3, HSD3BP5, TMEM129, BICC1, SLC2A4RG, C1QTNF5, UPP2, ULBP3, SPR, TRIB3, GOLGA8O, TMEM185B, LAMA3, AZIN2, TAS2R30, B3GNT9, BPIFB4, PRAMEF19, CD248, RTN4RL1, NKAPL, FMO4, SNX7,
VSTM2L, OVCH1, TM6SF2, OLFML2B, ME1, KLF15, MTRNR2L10, ZHX3, ITGB3, ZNF229, ADGRB2, CRIM1, ERFE, MGAT3, MRPL50P2, TREH, GAS2L1, GATA6, KIF7, SPATA25, ALG1L6P, ADM, RAB4B-EGLN2, ZAR1, CHPF2,
BRINP2, SRGAP2D, STEAP3, DISP1, RHOBTB3, AGRN, H2BC18, SELENOM, DPT, AMDHD2, ZBTB45P1, MTND4P32, OIT3, SCAF1, KRT8P46, PAPLN, PDGFRA, REEP6, IGF2, ACE, ENDOG, PARD3, RPS2P4, HEPH, FOXL1,
PACSIN3, EGLN1P1, PLPPR2, HR, RPL23AP93, PCDHGA12, TNXB, PHKA1P1, PPL, SPARCL1, RPL36AP33, COL6A2, DEFB124, SEPHS1P6, ADRA1B, H2AC3P, TAS2R3, ZNF579, DDX11L16, MFAP2, PNMA6A, DCDC2B, CRABP2, HCRTR1, XXYLT1,
KLHL4, HMCN1, SNTA1, MFAP5, PRRG1, ARHGAP20, AQP1, MED28P3, KRT18P20, TGFBR2, ELOVL3, SLC25A47, LMCD1, HOXB6, AQP5, RPL12P31, SERPINF1, DES, COL6A1, SERINC4, RECK, AFAP1, CDR1, MEX3B, ENKD1,
F10, HOXD3, MRPL40P1, LATS2, GALNT9, TAS1R3, ELOBP4, MYH7, TM4SF1, FAM171A2, NLGN1, PLXNA4, H2AC9P, UBE2D3P3, WNT5A, MAPK7, ANGPT1, GIP, FBLN5, RGS4, OR6E1P, EDA2R, OMD, RNF112, RNF17,
RGPD3, MAP2K4P1, SULT1E1, ZNRF2P1, BCHE, HPS6, RASIP1, CCDC78, PRX, RPS7P12, FAM25EP, NEURL2, VAX2, OGN, CHSY3, HOXC6, SNRPGP18, MOXD1, KRT8P47, PDGFD, RPL7L1P10, SLC26A1, MYRF, SUMO2P14, CYP7B1,
CCDC121, PTCHD3P1, PDCD1LG2, LHB, REM1, NHLRC4, H2AC17, EGFLAM, RPS15AP36, TMEM171, S100A7A, VPS37D, GAREM1, CSPG4P10, DACT1, WDR86, ALOX15, RORB, ZBED6, TPGS1, CXCL12, CCN2, PPP1R1B, NUDT8, HERC2P7,
ZC3HAV1L, PC, SSR4P1, H4C13, C2CD4D, FAM90A26, LGALS12, IL26, ANGPTL1, SNRPGP14, TEAD2, MYO1E, OPLAH, ZG16B, PPEF2, IRS1, PMP22, IP6K3, OR7A19P, PTPRG, PLA2G4A, PABPC5, HAPLN1, TRHR, PKHD1L1,
MEOX2, SLC39A13, TBX2, ACTRT3, EVC2, DYNC2H1, CCDC71, AHR, ADAMTS12, GGN, KCNE2, SMIM17, PKD1P1, AKR1E2, DBN1, ZNF112, NUDT18, HOXA2, PDLIM7, PPP1R3G, NACAD, TBC1D9, SH3PXD2A, ACTL10, SKOR2,
MAMLD1, H4C2, B4GALT2, CDRT15, SGCG, LRFN4, FST, PRR16, THBD, MRPL35P2, NBL1, TMPRSS11GP, PKDREJ, FXYD1, NRTN, SNAI1, H3P4, ITPRIP, EFS, LDHAL6B, KCND1, ZSCAN23, RPL23AP81, INMT-MINDY4, FJX1,
CLIC4, DDIT4, BBC3, H4C8, SMIM10, LIPK, ADCK5, RAP1AP, PPP1R3C, PHKG1P2, SLITRK1, TCAF2P1, MGP, NECTIN3, MTX1LP, CHRNG, TMX2P1, MCCD1, TH, ACTL8, POM121L9P, LDLRAD3, ADAMTS1, OR10Y1P, TCFL5,
LRRC75B, KIF26B, SPATA45, MT1E, ENPP7P12, GGACT, ACP4, PCDHGB9P, SLC2A3P1, SH3PXD2B, BAMBI, ZNF512B, KDR, H1-3, FOSL1P1, EVA1B, SETP6, PTGS2, TMEM198, SOD3, NDST1, SSPOP, PLEC, GSTM3P2, NUDT4B,
PPAN-P2RY11, PRDX3P4, HOXB8, SLC66A1LP, PDZRN3, ADGRL2, IFNWP2, C1GALT1C1L, MYOD1, CHPF, COL4A4, COL12A1, NPSR1, CBARP, KLHL2P1, OGFOD1P1, PXT1, SMARCD3, LIPT2, TFPI2, ACTP1, LZTS2, ANKDD1B, SUGCT, OR9A3P,
HMGA1P8, CUL7, DEXI, FAM90A25P, GPER1, PRSS23, LIPM, KLF4, INTS5, ZNF467, KRT223P, FRAS1, TAS2R5, BACE2, PRCD, SPATA2L, CDKN1C, H3C6, LRP3, FAM228A, SOCS3, RHOBTB1, MYOZ2, RARG, HIC1,
ADCY6, ZDHHC1, RPSAP72, SHBG, CASTOR1, PIGZ, CYP3A7-CYP3A51P, CNOT12, CYP11A1, NKAIN1P1, FOXE3, RTN4RL2, TUBB3, C6, ZXDA, TGM4, PCDHGB3, RAB40AL, CTSF, NT5E, ARHGAP24, MTCYBP28, GAA, COL1A2, PTGFR,
FZD8, ATP6V0CP3, SLC49A3, LOXL2, CXCL5, H2BP2, FHL3, FDPSP2, TRIP10, OR4F21, PRRX1, PKD1, FASN, EFNB3, SDHAF1, ADAM12, SOCS5P4, IRX3, LOXL1, PLLP, ARGFX, SLC6A9, DDX11L5, MFGE8, WT1,
ZXDB, CFH, CUEDC1, LOX, NHLRC1, BCL9P1, PLTP, FLYWCH2, CEMIP, DBIL5P, PRRT4, FSTL1, TRIL, TBX20, TMEM54, ADAM9, MRPS10P2, PCDHGA3, SLC12A4, THBS1, GNG11, CCDC102A, PCDHB5, FAM167B, CXCL2,
KLF14, SLC1A1, CALML6, EEF2, MXRA8, VGLL3, DUSP8P1, SHROOM2, ADGRL4, ANKRD34A, CDCA4P4, TBC1D16, SLC25A1P5, SIX1, SFRP1, ERRFI1, MEGF8, LAMA2, ZNF29P, MTSS2, PCDHGA4, NPW, UBTD1, EPHB4, FNDC1,
MC1R, PTPRS, IGFBP3, EVX2, PCDHGB7, ALDH1L2, CCDC74B, PGM5P4, MEIS2, PYGB, TNXA, SARDH, RIMBP3B, LIMS2, SUPT20HL1, ITGA5, LRRC14B, COL1A1, CDC42EP1, TMEM14EP, PLEKHO2, CPSF4L, RPS12P21, LOXL4, H3C2,
C4B_2, CHI3L1, BUD13P1, COL8A1, H2BC14, CCDC106, CNOT6LP1, SNCG, OLFML2A, SPHK1, MYH8, ECHDC3, SAMD11, MAP1LC3A, HOXD4, PENK, SLC7A5P1, HOXA5, BDKRB2, CLDN5, PLAAT5, KRT8P41, POM121L1P, IMMP1LP1, NGFR,
KRT84, JPH2, DEFB109B, APLN, PAMR1, C8G, RBMX2P3, ANO3, P4HA2, H2AC6, DKK1, DHCR7, AMOTL2, FOXD1, POPDC3, CHST2, TRAM2, OAF, ANKRD30BL, PDE10A, H4C11, RPS2P41, ARHGAP6, PTK7, CLIC3,
HNRNPCP7, CDC42EP2, ZNRF2P2, GDF15, FGF7, MARK3P1, CFAP184, MUSK, FKBP1AP2, JDP2, OR7E126P, PTX3, MESTP1, ST6GALNAC4P1, NNMT, SLC4A11, H3C11, SLC1A7, SNX33, RAB34, OR7E47P, MSH4, ABHD16B, H1-2, ADAMTS5,
ABCA8, ATP4B, EPYC, CBLN3, H4C4, LSS, MARCHF4, ECM1, DOCK11, ABCA9, FLNA, APOD, INS-IGF2, ADH1B, ANXA8L1, PTGFRN, SGCE, TMEM151A, INMT, SPATA31F1, TMEM52, PRADC1, COL18A1, CRAT, MEIS3,
SLIT3, ARHGEF33, CDC34, AKAP12, ZNF524, CYP51A1P1, ARGFXP1, CCN1, PLOD2, ONECUT2, LAMB1, ADORA1, TIGD5, SPON2, ANG, APBB2, KIAA1549L, ARSI, PHLDA2, BNC2, LSM12P1, RPS3P2, UNC93B4, GTF2A1L, MACROD1,
ASPN, IRX1, HOXB9, METRNL, GP1BB, SH3RF3, ASPHD1, YWHAEP5, H3-7, RBM17P3, TMED7-TICAM2, TEAD4, SERPINH1, ABCA6, HOXC9, H2AC16, DDX43P1, MT1XP1, RPL7P46, RCOR2, PEAR1, FBXL19, C1QL1, SERPINH1P1, CHAC1,
NACC1, ZNF541, MMP23B, RFLNA, COXFA4L2, AWAT2, PCNAP1, CA12, CBX8, HAS1, SCARA3, ROR2, LAMC1, RFX8, RXFP4, HSPA12A, CSPG4P11, MTATP6P19, UPK3BP1, ERF, ENTREP2, DNM1P38, ACTC1, NID1, C1R,
TNNC1, ZNF322P1, TXNRD3, IRX2, PYROXD2, NPAS1, WDR81, FMO1, PSAPL1, SDAD1P1, H3C13, IL17D, FIBCD1, RBM43P1, SYDE1, NPY4R2, ASIP, SEZ6L2, WNT2, FRMD6, STON1-GTF2A1L, ADAMTS13, KCTD16, NIBAN2, SIX2,
TRIM47, NDUFA3P1, TSPAN4, CACNG7, PANX1, TLN2, IL17RC, MIPEPP3, HSPB6, ASIC1, ADCY9, TENT5B, FAAP100, THAP10, BHLHA15, RHBDL1, CERCAM, A3GALT2, OBSL1, MYO1C, P4HA1, GABRE, ABCB11, RHCE, ANTKMT,
TPM2, KRT18P27, HLX, ZBTB45P2, TRMT61A, ARHGEF25, RPL7AP28, HPR, AHNAK2, MYBPH, TAMALIN, HEG1, MFRP, GPAT2, KLHL29, RAMP1, ZNF454, H2AJ, GAS6, PRDM6, COL10A1, PLPP7, COL4A2, CPZ, KCNK15,
TRPV4, GPC6, NR2F6, FGF16, DAAM2, GPC1, GLTPD2, ARID3C, ELANE, NUTM2E, SLC22A3, CCDC74A, PLAC1, DEPTOR, TUBBP10, H4C1, KCTD15, H3C12, SLC7A5P2, H2AC20, ABCA4, HOXB5, SLC9A7P1, OR13J1, CHST7,
CLCN5, PCSK9, GPR75-ASB3, CSF1, CTHRC1, ZNF311, SAMD13, RNF224, ELN, C3, GJC2, MEST, MXD4, S100A16, CARD10, IGLV5-52, PRRX2, SLC22A31, GAS1, FGFRL1, KCNV2, RSU1P3, SSC5D, PRICKLE2, MMP17,
NAGLU, GLRA4, FOXR1, OSR1, PAPPA, KAZALD1, ZSCAN20, RPL23AP67, PCDH18, KCNS1, ZNF771, HS1BP3, ALX1, LRRC73, YPEL4, ENOX1, KLHL11, FERMT2, PLA2G12AP1, RTL8B, INSYN2B, OTOGL, UST, CFL1P3, CYCSP10,
OR2D3, CPNE7, IFNE, TBX18, NPHS2, GAPDHP55, RUSC2, MAMDC2, PRSS35, ARHGEF34P, CNTNAP3P2, RTL9, BGN, CBS, ADAMTS7, CALD1, SGMS2, THY1, MYL9, DOHH, OR10AE1P, HSD11B1, POGLUT2, RPS17P13, CMA1,
GREB1L, COP1P1, FBXO39, EFNB1, SLITRK6, ZKSCAN8P1, RNASE4, THSD1, NR2F1, TAS2R6P, POSTN, SCT, RTL3, FAM114A1, H4C5, TNNT3, HNRNPDLP4, MPRIPP1, H2BC4, BIVM-ERCC5, HBZP1, CNRIP1, ST6GALNAC4, DAOA, COX7A2P1,
ADH1A, GPR176, CAVIN3, HUS1B, RPL17P17, TCN2, WASF3, IFNA13, ZFY, SERPING1, ZNF358, ZNF697, CHAD, AJUBA, S100A3, MMP14, RPS6KA2, SHC2, CLDN24, HGF, MKRN6P, H2BC17, MSC, COL4A5, PTGIS,
UFSP1, ENG, IL1RAPL1, FAM53A, YBX1P5, MGMT, SLC17A2, LIMS4, ANKRD35, NRSN2, CPLANE2, KCNA6, ADAMTS10, PUSL1, HS6ST1P1, SNX18P12, NCS1, ZBTB16, PADI1, RAB11FIP5, ZFYVE9, ANGPTL8, COL5A2, FBXO10, DOK4,
SLC27A3, SETP5, NDUFAF4P1, DPY19L2P3, TP53TG5, COL11A1, CALHM2, ADGRF4, ZNF416, KCNG2, SLC43A1, CDH5, NEK7, GPAA1P1, BCAR1, P2RX6, TMEM121, PABPC4L, MMP2, GYG2, H4C6, RPSAP70, AEBP1, TMEM204, SPON1,
HOXA11, HES7, GBE1, CDC42EP5, GPR156, SPARC, MEGF6, CACNA2D1, BCL9L, CDSN, VANGL1, GHRH, HOXC5, RARB, CIMAP1C, SPEG, PCDHB7, H2BC10, PSORS1C1, DPY19L1P2, FIBIN, NEXN, LRP4, EXT1, TMEM200B,
SORBS3, PLIN1, NEO1, CENPB, CYBRD1, FBLN1, AMH, NUS1P2, LVRN, PRSS48, SPOCK1, ELOA2, TOX2, PURG, ARMCX2, RPS24P16, SH3GL1P2, BAHCC1, TMEM89, OR2C3, CD276, SULF2, PTPDC1, ADORA2BP1, TAFA3,
FZD7, RPSAP23, SPATA18, ISOC2, CADM3, CGREF1, DUSP5P1, IFT140, ADAM15, RRAS2, MYMK, ZNF132, PARD3B, COL16A1, FLG, IGFL3, PAIP1P1, GPR150, MYOG, VIT, IFITM10, PVRIG2P, HOXC4, RPL12P44, WFDC3,
WNT5B, BOK, RHOT1P1, KREMEN2, SLC25A15P5, RAB3IL1, COL14A1, RIMBP3C, GOLGA2P4, CELA2B, CDKN1A, ALKBH7, FMO2, SRPX2, PROSER2, ITGA7, CACNA1S, EDA, RNF225, DIRAS3, TAF9BP1, ANKRD50, NKPD1, LIFR, SREBF1,
TPBG, ADAT3, FAT1, ISCA1P4, SH2D4A, GSTT2B, ADCY3, HSD17B1P1, OSBPL5, ACTBL2, A4GALT, BCL6B, CHRM2, ETNK2, TMEM26, TEAD3, HHIP, PLAU, PDLIM4, IL33R, CCDC192, ZKSCAN8P2, OMP, TENM3, NDUFAB1P1,
CILP, CDKN2B, CEND1, COL8A2, SAMM50P1, SPINK7, IL13RA2, GSC, WEE2, INHA, SYCE3, HYAL2, TSPAN9, COL6A3, ZNF469, SLC16A12, RARRES2, KANK4, KARS1P2, PRKG2, PCBP2P1, DBH, TMEFF1, TUBB8P1, CDC20P1,
ARHGAP39, NACC2, ALG1L2, MTRNR2L2, MOCS1, FAM89A, AVPI1, NECAP1P2, SYPL2, CCDC68, HOXA1, IL1RAPL2, ZSCAN12P1, ITGA10, NT5DC2, DHH, PLXNA1, WDR88, RAI14, LMF1, AHNAK, TIMP3, S100G, IGFBP6, QRFP,
ZNF460, PCDHGC5, GLI3, KCTD8, CYP2W1, DUX4L51, HRC, RPL23AP86, CACNG1, OSMR, LRRN4, SMCO3, EPHA3, ANKRD13B, NPY2R, TBX15, H2AC7, IGKV1OR9-2, ATP6V1B1, MTND1P11, BTBD16, CFAP46, NUTF2P2, STON1, TUBB2BP1,
NAT2, ADGRD1, CNR1, WNT11, PXDN, LRRC32, BAIAP2L2, FAP, MAGEL2, VTN, CHRDL1, IGFBP2, NECAB3, RASL12, SEMA3C, ADAMTSL4, C4B, SORCS2, TNFRSF10D, RPL12P7, RPS20P4, RPL31P20, RPL17P51, STAC, PLEKHF1,
TMEM240, FABP3, ROS1, USP35, IFT70A, CPA1, PCDHGA7, DGKZP1, EYA2, TUSC1, GSG1L, H1-9P, LAMA1, SOX17, NUTM2A, XPNPEP2, DDX11L1, JTBP1, COL4A1, GRIN2D, HMGB3P20, PIGHP1, PLCD1, CAVIN2, RPS16P5,
ADORA2B, KLHDC7B, KCNJ12, H3-4, DOLK, NCAM2, FTH1P24, FAIM2, GAPDHP47, SNAPC2, PCDHGA2, PLCL1, NTN3, DUX4L37, GFPT2, FZD1, GLUD2, TAS1R1, KLF9, H2BC3, KRT24, TBKBP1, PCDHA6, SIX5, SLC33A2,
VSIG8, CD1D, MARVELD1, PDE1A, ID1, FRG2B, H2AC21, TBX3, ADAMTSL5, ADGRA2, NGF, UBA52P6, RBM22P4, TBX5, DAB2, C7, GUCY1A2, PDE7B, RPRM, NAGS, ADAMTS15, FCF1P7, PRSS3, BEND6, GCNT1P1,
FBXL13, CCDC54, TRAM1L1, AOX1, FBN2, EDIL3, STEAP1B, MRC2, PCDHB18P, ZNF324B, ERVFRD-3, CASKIN2, STX8P1, KLF3P1, MTND4P34

Gene set: PERICARDIUM
